Noonan Syndrome
Homo sapiens, DisGeNET, curated associations

UMLS: C0028326
Class: Disease or Syndrome

Associated genes (24):
- KRAS (KRas proto-oncogene, GTPase): score 1.00; CLINGEN, CTD, GENOMICS_ENGLAND, ORPHANET; 13 papers
- PTPN11 (protein tyrosine phosphatase non-receptor type 11): score 1.00; CLINGEN, CTD, GENOMICS_ENGLAND, ORPHANET; 22 papers
- RAF1 (Raf-1 proto-oncogene, serine/threonine kinase): score 1.00; CLINGEN, CTD, GENOMICS_ENGLAND, ORPHANET; 10 papers
- SOS1 (SOS Ras/Rac guanine nucleotide exchange factor 1): score 1.00; CLINGEN, CTD, GENOMICS_ENGLAND, ORPHANET; 13 papers
- RIT1 (Ras like without CAAX 1): score 0.90; CLINGEN, ORPHANET; 7 papers
- LZTR1 (leucine zipper like post translational regulator 1): score 0.90; CLINGEN, GENOMICS_ENGLAND, ORPHANET; 4 papers
- SHOC2 (SHOC2 leucine rich repeat scaffold protein): score 0.80; CLINGEN, CTD, GENOMICS_ENGLAND; 4 papers
- NRAS (NRAS proto-oncogene, GTPase): score 0.78; CLINGEN, CTD, GENOMICS_ENGLAND, ORPHANET; 7 papers
- BRAF (B-Raf proto-oncogene, serine/threonine kinase): score 0.77; CLINGEN, CTD, GENOMICS_ENGLAND, ORPHANET; 8 papers
- MAP2K1 (mitogen-activated protein kinase kinase 1): score 0.68; CLINGEN, CTD; 6 papers
- HRAS (HRas proto-oncogene, GTPase): score 0.64; CLINGEN, CTD; 1 papers
- MAP2K2 (mitogen-activated protein kinase kinase 2): score 0.64; CLINGEN, CTD; 4 papers
- SOS2 (SOS Ras/Rho guanine nucleotide exchange factor 2): score 0.62; CLINGEN, GENOMICS_ENGLAND, ORPHANET; 4 papers
- RRAS2 (RAS related 2): score 0.62; CLINGEN, GENOMICS_ENGLAND, ORPHANET; 3 papers
- A2ML1 (alpha-2-macroglobulin like 1): score 0.60; CLINGEN, GENOMICS_ENGLAND, ORPHANET; 3 papers
- MRAS (muscle RAS oncogene homolog): score 0.56; CLINGEN, ORPHANET; 2 papers
- RASA2 (RAS p21 protein activator 2): score 0.51; CLINGEN, ORPHANET; 1 papers
- RRAS (RAS related): score 0.51; CLINGEN, ORPHANET; 2 papers
- CBL (Cbl proto-oncogene): score 0.46; GENOMICS_ENGLAND; 1 papers
- NF1 (neurofibromin 1): score 0.35; GENOMICS_ENGLAND; 1 papers
- PPP1CB (protein phosphatase 1 catalytic subunit beta): score 0.35; CLINGEN; 0 papers
- EPHA2 (EPH receptor A2): score 0.31; CTD; 1 papers
- KAT6B (lysine acetyltransferase 6B): score 0.31; ORPHANET; 1 papers
- RASA1 (RAS p21 protein activator 1): score 0.30; CLINGEN; 1 papers
